# absent mesoderm

Organism: Mus musculus
Source: Mouse Genome Informatics, Mammalian Phenotype annotations of single-gene genotypes

absence of the middle of the three primary germ layers of the embryo (the others being ectoderm and endoderm) during gastrulation; mesoderm is the origin of connective tissues, myoblasts, blood, the cardiovascular and lymphatic systems, most of the urogenital system, and the lining of the pericardial, pleural, and peritoneal cavities

Genes whose perturbation gives this phenotype (68):
- Ecsit (ECSIT signalling integrator): Ecsit<tm1Gho>/Ecsit<tm1Gho> PMID:14633973
- l4Jus11: l4Jus11/l4Jus11 PMID:16466971
- Stat3 (signal transducer and activator of transcription 3): Stat3<tm1Aki>/Stat3<tm1Aki> PMID:9108058
- Nf2 (neurofibromin 2): Nf2<tm1Tyj>/Nf2<tm1Tyj> PMID:9171370
- Fgf8 (fibroblast growth factor 8): Fgf8<tm1Jyhl>/Fgf8<tm1Jyhl> PMID:17507393
- Tsg101 (tumor susceptibility gene 101): Tsg101<tm1Mak>/Tsg101<tm1Mak> PMID:11172041
- Bmpr1a (bone morphogenetic protein receptor, type 1A): Bmpr1a<tm1Bhr>/Bmpr1a<tm1Bhr> PMID:8543149
- Pik3c3 (phosphatidylinositol 3-kinase catalytic subunit type 3): Pik3c3<tm1.1Fawa>/Pik3c3<tm1.1Fawa> PMID:21283715
- Knk: Knk/Knk PMID:19877283
- Rac1 (Rac family small GTPase 1): Rac1<tm1Jms>/Rac1<tm1Jms> PMID:10030666
- Chrd (chordin): Chrd<tm1Emdr>/Chrd<tm1Emdr> PMID:12810603
- Xrcc1 (X-ray repair complementing 1): Xrcc1<tm1Rpe>/Xrcc1<tm1Rpe> PMID:10191063
- Chd8 (chromodomain helicase DNA binding protein 8): Chd8<tm1Kei>/Chd8<tm1Kei> PMID:15367660
- Hnf4a (hepatic nuclear factor 4, alpha): Hnf4a<tm1Dnl>/Hnf4a<tm1Dnl> PMID:7958910
- Adamts9 (ADAM metallopeptidase with thrombospondin type 1 motif 9): Adamts9<tm1.2Apte>/Adamts9<tm1.2Apte> PMID:27297885
- Acvr1 (activin A receptor, type 1): Acvr1<tm1Enl>/Acvr1<tm1Enl> PMID:10226013
- Nfe2l1 (nuclear factor, erythroid derived 2,-like 1): Nfe2l1<tm1Tow>/Nfe2l1<tm1Tow> PMID:9087432
- Exosc1 (exosome component 1): Exosc1<em1(IMPC)J>/Exosc1<em1(IMPC)J> PMID:37940010
- Smad4 (SMAD family member 4): Smad4<tm1Cxd>/Smad4<tm1Cxd> PMID:9520423; Smad4<tm1Mak>/Smad4<tm1Mak> PMID:9420335; Smad4<m4Mag>/Smad4<tm1Cxd> PMID:12432092; 1 more
- Bmpr2 (bone morphogenetic protein receptor type 2): Bmpr2<tm1Kmi>/Bmpr2<tm1Kmi> PMID:10772805
- Arc (activity regulated cytoskeletal-associated protein): Arc<tm1Amt>/Arc<tm1Amt> PMID:10727859
- Gdf3 (growth differentiation factor 3): Gdf3<Gt(AD0857)Wtsi>/Gdf3<Gt(AD0857)Wtsi> PMID:17936261
- Smad2 (SMAD family member 2): Smad2<tm1Cxd>/Smad2<tm1Cxd> PMID:9689088; Smad2<tm1Enl>/Smad2<tm1Enl> PMID:9655392; Smad2<tm1Rob>/Smad2<tm1Rob> PMID:9529255
- Elf5 (E74-like factor 5): Elf5<tm1Plp>/Elf5<tm1Plp> PMID:15829518
- Ctnnb1 (catenin beta 1): Ctnnb1<tm2.1Kem>/Ctnnb1<tm2.1Kem> PMID:22190459; Ctnnb1<tm1Wbm>/Ctnnb1<tm1Wbm> PMID:10662781; Ctnnb1<tm2Wbm>/Ctnnb1<tm2Wbm> PMID:10662781; 3 more
- Acvr1b (activin A receptor, type 1B): Acvr1b<tm1Enl>/Acvr1b<tm1Enl> PMID:9512518
- Srf (serum response factor): Srf<tm1Nor>/Srf<tm1Nor> PMID:9799237
- Ubiad1 (UbiA prenyltransferase domain containing 1): Ubiad1<tm1.1Thka>/Ubiad1<tm1.1Thka> PMID:25127365
- Ppp2ca (protein phosphatase 2 (formerly 2A), catalytic subunit, alpha isoform): Ppp2ca<tm1Gotz>/Ppp2ca<tm1Gotz> PMID:9770493; Ppp2ca<tm1.2Nju>/Ppp2ca<tm1.2Nju> PMID:21998041
- Ext1 (exostosin glycosyltransferase 1): Ext1<tm1Dews>/Ext1<tm1Dews> PMID:10926768
- Amn (amnionless): Amn<amn>/Amn<amn> PMID:9851841
- Foxa2 (forkhead box A2): Foxa2<tm1Jrt>/Foxa2<tm1Jrt> PMID:9825865
- Gnpnat1 (glucosamine-phosphate N-acetyltransferase 1): Gnpnat1<tm1Mak>/Gnpnat1<tm1Mak> PMID:11013212
- Bmp5 (bone morphogenetic protein 5): Bmp5<se-5RD300H>/Bmp5<se-5RD300H> PMID:5021246
- Ppp1r8 (protein phosphatase 1, regulatory subunit 8): Ppp1r8<tm1Ave>/Ppp1r8<tm1Ave> PMID:15199142
- Macf1 (microtubule-actin crosslinking factor 1): Macf1<tm1Liem>/Macf1<tm1Liem> PMID:16815997
- Slc31a1 (solute carrier family 31, member 1): Slc31a1<tm1Jgt>/Slc31a1<tm1Jgt> PMID:11391004
- Mesp1 (mesoderm posterior 1): Mesp1/Mesp2<tm1Ysa>/Mesp1/Mesp2<tm1Ysa> PMID:10887078
- Mtch2 (mitochondrial carrier 2): Mtch2<tm1Atgr>/Mtch2<tm1Atgr> PMID:20436477
- Armc5 (armadillo repeat containing 5): Armc5<tm1Stra>/Armc5<tm1Stra> PMID:28911199
- l11Jus38: l11Jus38/l11Jus38 PMID:16466971
- Eif4g2 (eukaryotic translation initiation factor 4, gamma 2): Eif4g2<tm1Yam>/Eif4g2<tm1Yam> PMID:11032820
- Nsd1 (nuclear receptor-binding SET-domain protein 1): Nsd1<tm1.1Pcn>/Nsd1<tm1.1Pcn> PMID:12805229
- Rad51 (RAD51 recombinase): Rad51<tm1Hst>/Rad51<tm1Hst> PMID:8943369
- Tenm4 (teneurin transmembrane protein 4): Tenm4<l7Rn3-2R>/Tenm4<l7Rn3-2R> PMID:15489520; Tenm4<l7Rn3-1R>/Tenm4<l7Rn3-1R> PMID:15489520
- Trim28 (tripartite motif-containing 28): Trim28<tm1.2Ipc>/Trim28<tm1.2Ipc> PMID:10851139
- Bptf (bromodomain PHD finger transcription factor): Bptf<tm1.2Cwu>/Bptf<tm1.2Cwu> PMID:18974875; Bptf<Gt(XG023)Byg>/Bptf<Gt(XG023)Byg> PMID:18974875
- Cops3 (COP9 signalosome subunit 3): Cops3<tm1Jrl>/Cops3<tm2Jrl> PMID:12972600
- Mesd (mesoderm development LRP chaperone): Mesd<tm1Bch>/Mesd<tm1Bch> PMID:21337463; Mesd<tm2.1Bch>/Mesd<tm2.1Bch> PMID:24124512; Mesd<tm1Bch>/Mesd<tm2.1Bch> PMID:24124512
- Pofut2 (protein O-fucosyltransferase 2): Pofut2<tm2.2Bch>/Pofut2<tm2.2Bch> PMID:27297885
- Wls (wntless WNT ligand secretion mediator): Wls<Gt(RRJ545)Byg>/Wls<Gt(RRJ545)Byg> PMID:19841259; Wls<tm1.2Whsu>/Wls<tm1.2Whsu> PMID:21246653
- Metap2 (methionine aminopeptidase 2): Metap2<tm1.2Ccr>/Metap2<tm1.2Ccr> PMID:16790550
- Tfap2c (transcription factor AP-2, gamma): Tfap2c<tm1.1Hsc>/Tfap2c<tm1.1Hsc> PMID:11940672; Tfap2c<tm1Will>/Tfap2c<tm1Will> PMID:12015300
- Brca1 (breast cancer 1, early onset): Brca1<tm1Arge>/Brca1<tm1Arge> PMID:9171368; Brca1<tm1Mak>/Brca1<tm1Mak> PMID:8674108; Brca1<tm1Whl>/Brca1<tm1Whl> PMID:8698242
- Pknox1 (Pbx/knotted 1 homeobox): Pknox1<tm1Fbla>/Pknox1<tm1Fbla> PMID:20826531
- Dhx9 (DExH-box helicase 9): Dhx9<tm1Ehl>/Dhx9<tm1Ehl> PMID:9811865
- Mesp2 (mesoderm posterior 2): Mesp1/Mesp2<tm1Ysa>/Mesp1/Mesp2<tm1Ysa> PMID:10887078
- Prickle1 (prickle planar cell polarity protein 1): Prickle1<tm1Nue>/Prickle1<tm1Nue> PMID:19706528
- Gclc (glutamate-cysteine ligase, catalytic subunit): Gclc<tm1Mwl>/Gclc<tm1Mwl> PMID:10805773
- Wnt3 (WNT family member 3): Wnt3<tm1Brd>/Wnt3<tm1Brd> PMID:10431240
- Trim59 (tripartite motif-containing 59): Trim59<tm1Ryag>/Trim59<tm1Ryag> PMID:29467473
- Foxd3 (forkhead box D3): Foxd3<tm1Lby>/Foxd3<tm1Lby> PMID:12381664
- Tjp2 (tight junction protein 2): Tjp2<tm1Whun>/Tjp2<tm1Whun> PMID:18172007
- Arid1a (AT-rich interaction domain 1A): Arid1a<tm1.2Zhwa>/Arid1a<tm1.2Zhwa> PMID:18448678
- Myl1 (myosin, light polypeptide 1): Myl1<tm1Nros>/Myl1<tm1Nros> PMID:11884037
- Cripto (cripto, EGF-CFC family member): Cripto<tm1Mms>/Cripto<tm1Mms> PMID:9790191
- Eomes (eomesodermin): Eomes<tm1Apr>/Eomes<tm1Apr> PMID:10716450
- Ext2 (exostosin glycosyltransferase 2): Ext2<tm1Werb>/Ext2<tm1Werb> PMID:16236767

Identifier: MP:0001683
Synonyms: absence of mesoderm; Failure of Mesoderm Formation
Parent terms: is a abnormal mesoderm morphology
